# cellular detoxification of nitrogen compound

Organism: Escherichia coli K-12
Source: Gene Ontology annotations
Aspect: biological process
Evidence codes: IDA direct assay

Any cellular process that reduces or removes the toxicity of nitrogenous compounds which are dangerous or toxic. This includes the aerobic conversion of toxic compounds to harmless substances.

Genes annotated directly (1):
- sad (succinate semialdehyde dehydrogenase (NAD(P)(+)) Sad): involved in, IDA PMID:17873044

Identifier: GO:0070458
Synonyms: cellular detoxification of nitrogenous compound
Parent terms: is a detoxification of nitrogen compound; is a cellular detoxification; part of cellular response to stress
